Set: metanephric nephron tubule development
Species: Homo sapiens
Database: Harmonizome dataset GO Biological Process Annotations 2015
Description: The progression of a metanephric nephron tubule over time, from its initial formation to the mature structure. A metanephric nephron tubule is an epithelial tube that is part of the metanephric nephron, the functional part of the metanephros. (Gene Ontology, GO_0072234)
Link: http://amigo.geneontology.org/amigo/term/GO:0072234
Set type: biological process

Genes (11):
- ACAT1 (acetyl-CoA acetyltransferase 1)
- AQP1 (aquaporin 1 (Colton blood group))
- CALB1 (calbindin 1)
- OSR1 (odd-skipped related transcription factor 1)
- PAX2 (paired box 2)
- PAX8 (paired box 8)
- PKD1 (polycystin 1, transient receptor potential channel interacting)
- PKD2 (polycystin 2, transient receptor potential cation channel)
- POU3F3 (POU class 3 homeobox 3)
- UMOD (uromodulin)
- WNT7B (Wnt family member 7B)
